decreased transitional stage t2 b cell number
Mus musculus (genes given as human orthologs), Harmonizome dataset MPO Gene-Phenotype Associations

reduced number of a type of transitional stage B cell that has the phenotype surface IgM-positive, surface IgD-postive, CD21-positive, CD23-positive, CD62L-negative, and is located in the splenic B follicles (Mammalian Phenotype Ontology, MP_0009926)

Link: http://www.informatics.jax.org/searches/Phat.cgi?id=MP:0009926
Set type: phenotype
Association: gene-phenotype associations from phenotyping studies of knockout mice
Measurement: association by various assays depending on phenotype

Genes (10):
- SYK (spleen associated tyrosine kinase)
- HAX1 (HCLS1 associated protein X-1)
- ARID3A (AT-rich interaction domain 3A)
- BCL3 (BCL3 transcription coactivator)
- NFKBIA (NFKB inhibitor alpha)
- ATP11C (ATPase phospholipid transporting 11C (ATP11C blood group))
- SPPL2A (signal peptide peptidase like 2A)
- AKAP13 (A-kinase anchoring protein 13)
- NFKB2 (nuclear factor kappa B subunit 2)
- CD22 (CD22 molecule)
